Relations of Homo sapiens P3H2 in MSigDB transcription factor motif sets, through Pathway Commons

P3H2 has its expression controlled by GATA1; GTF2A1; GTF2A2; TCF3.